Disease: Goldenhar syndrome
Species: Saccharomyces cerevisiae S288C
Database: Alliance of Genome Resources disease annotations
Description: A syndrome that is characterized by incomplete development of the ear, nose, soft palate, lip, and mandible. It is associated with anomalous development of the first branchial arch and second branchial arch.
Identifier: DOID:2907
Synonyms: CFM1; Craniofacial Microsomia; craniofacial microsomia 1; craniofacial microsomias; Facioauriculovertebral Dysplasia; facioauriculovertebral dysplasias
Parent terms: is a syndrome; is a Mandibulofacial Dysostosis
Evidence codes: IEA electronic annotation

Associated genes (2):
- CUS1 (U2 snRNP complex subunit CUS1): implicated via orthology, IEA based on SF3B2 (Hsa)
- FKH1 (forkhead family transcription factor FKH1): implicated via orthology, IEA based on Foxi3 (Mmu)
